Organism: Homo sapiens
Source: Rat Genome Database disease ontology annotations
Evidence codes: IAGP association of genotype and phenotype

Genes annotated directly (2):
- ACTA1 (actin alpha 1, skeletal muscle): IAGP from ClinVar PMID:25741868
- AGRN (agrin): IAGP from ClinVar PMID:25741868

Further genes annotated to more specific terms (28):
DOCK7, ALDH5A1, NALCN, VPS13D, GFRA4, ROR2, DOK7, CHRND, ASPM, EARS2, UNC50, PIEZO2, RAPSN, FBLN1, ZNF875, MUSK, RYR1, TMPO, GLDN, ASAH1, ECEL1, DYNC1H1, NUP88, ADSS1, BLTP1,
SPAG16, SCN8A, CNTNAP1

Disease: fetal akinesia deformation sequence syndrome
A syndrome characterized by decreased fetal movements, intrauterine growth restriction, joint contractures, and developmental anomalies, including lung hypoplasia, cleft palate, and cryptorchidism that often has material basis in mutation in a gene associated with the neuromuscular junction.
Identifier: DOID:0111375
Synonyms: arthrogryposis multiplex congenita-pulmonary hypoplasia syndrome; FADS; fetal akinesia deformation sequence; foetal akinesia deformation sequence syndrome; foetal akinesia sequence; Pena-Shokeir syndrome type 1
Parent terms: is a monogenic disease; is a arthrogryposis multiplex congenita; is a syndrome; is a Fetal Growth Retardation; is a Developmental Disease
Child terms with annotated genes: fetal akinesia deformation sequence syndrome 3 (2); fetal akinesia deformation sequence syndrome 1 (27); fetal akinesia deformation sequence syndrome 2 (1); fetal akinesia deformation sequence syndrome 4 (1)
